GO term: hindbrain morphogenesis
Species: Homo sapiens
Database: Gene Ontology annotations
Description: The process in which the anatomical structure of the hindbrain is generated and organized. The hindbrain is the region consisting of the medulla, pons and cerebellum. Areas of the hindbrain control motor and autonomic functions.
Identifier: GO:0021575
Parent terms: is a anatomical structure morphogenesis; part of hindbrain development
Child terms with annotated genes: hindbrain formation (1); hindbrain structural organization (1); cerebellum morphogenesis (22)
Aspect: biological process
Evidence codes: ISS sequence or structural similarity

Genes annotated directly (1):
- DLC1 (DLC1 Rho GTPase activating protein): involved in, ISS

Further genes annotated to more specific terms (22):
AGTPBP1 ATP7A CBLN1 CEND1 COQ8B DLL1 FAIM2 FOXP2 GLI2 GRID2 HSPA5 KIF14 KNDC1 LHX1 NRXN1 OPHN1 PROX1 TRNP1 TUBA1A WHRN WNT1 ZNF365
